# negative regulation of cardiac muscle hypertrophy in response to stress

Organism: Bos taurus
Source: Gene Ontology annotations
Aspect: biological process
Evidence codes: IEA electronic annotation

Any process that stops, prevents or reduces the frequency, rate or extent of cardiac muscle hypertrophy in response to stress.

Genes annotated directly (1):
- ATP2B4 (ATPase plasma membrane Ca2+ transporting 4): involved in, IEA

Identifier: GO:1903243
Synonyms: down regulation of cardiac muscle hypertrophy in response to stress; down-regulation of cardiac muscle hypertrophy in response to stress; downregulation of cardiac muscle hypertrophy in response to stress
Parent terms: is a negative regulation of cardiac muscle hypertrophy; is a negative regulation of cardiac muscle adaptation; is a regulation of cardiac muscle hypertrophy in response to stress
Regulates: negatively regulates cardiac muscle hypertrophy in response to stress
